microRNA set: FASTKD5
Species: Homo sapiens
Database: miEAA, miRTarBase mature

microRNAs (1):
- hsa-miR-23a-3p
